Organism: Danio rerio
Source: Gene Ontology annotations
Aspect: biological process
Evidence codes: IGI genetic interaction

Genes annotated directly (1):
- and1 (actinodin1): acts upstream of or within, IGI with ZFIN:ZDB-GENO-260504-3 PMID:41885168

GO term: male courtship behavior
The behavior of a male, for the purpose of attracting a sexual partner. An example of this process is found in Drosophila melanogaster.
Identifier: GO:0008049
Synonyms: male courtship behaviour
Parent terms: is a courtship behavior; is a male mating behavior
